phosphopyruvate hydratase activity
Macaca mulatta, Gene Ontology annotations

Catalysis of the reaction: 2-phospho-D-glycerate = phosphoenolpyruvate + H2O.

Identifier: GO:0004634
Synonyms: 2-phospho-D-glycerate-hydrolase activity
Parent terms: is a hydro-lyase activity
Aspect: molecular function
Evidence codes: IBA biological aspect of ancestor; IEA electronic annotation

Genes annotated directly (5):
- ENO1 (enolase 1): enables, IEA; IBA
- ENO2 (enolase 2): enables, IBA; IEA
- ENO3 (enolase 3): enables, IEA; IBA
- ENO4 (enolase 4): enables, IBA; IEA
- LOC694593 (enolase 1-like): enables, IBA; IEA
